Set: PMC5040721 F2
Species: Homo sapiens
Database: Enrichr library PFOCR Pathways 2023
Study: PMC5040721
Set type: genes read from a pathway figure of a published paper
Resource: https://pfocr.wikipathways.org/

Genes (17):
SOST, RUNX2, RHO, SHE, GRB2, ATF4, GSK3B, IL6R, IL6, AKT2, MGP, FSTL1, GC, STAT3, MTOR, PTH, FOXO1
